A549
Homo sapiens, Enrichr library ARCHS4 Cell-lines

Set type: genes most highly and specifically expressed in a cell line or tissue across uniformly processed public RNA-seq samples
Resource: http://amp.pharm.mssm.edu/archs4

Genes (2395):
A4GALT, A4GNT, AADAC, AADACL2, AADACP1, ABCA1, ABCA12, ABCA3, ABCC1, ABCC12, ABCC2, ABCC3, ABCC4, ABCC8, ABCG2, ABHD12, ABHD15, ABHD2, ABHD4, ABR, ABTB2, ABTB3, ACBD5, ACCS, ACER3,
ACLY, ACOT1, ACOT2, ACOT4, ACOX2, ACSS1, ACTG1P11, ACTG1P13, ACTG1P2, ACTG1P22, ACTN1, ACTN4, ACTRT3, ACY3, ADA, ADAM10, ADAM12, ADAM17, ADAM23, ADAM9, ADAMTS10, ADAMTS12, ADAMTS15, ADAMTS16, ADAMTS9,
ADCY8, ADD2, ADGRE1, ADGRF4, ADGRG1, ADGRG2, ADGRG6, ADH1C, ADM, ADPGK, ADPRHL1, ADRA1B, ADRA1D, ADRA2C, ADRB1, AFAP1, AFAP1L2, AGAP2, AGBL2, AGFG1, AGGF1P2, AGMAT, AGMO, AGR2, AGTR1,
AHNAK2, AHR, AIFM2, AJUBA, AK3P5, AKAP12, AKAP13, AKAP17BP, AKR1B1, AKR1B10, AKR1B10P1, AKR1B15, AKR1B1P2, AKR1B1P4, AKR1B1P7, AKR1C1, AKR1C2, AKR1C3, AKR1C4, AKR1C5P, AKR1C6P, AKR1C7P, AKR1C8, AKR1E2, AKT3,
ALCAM, ALDH1A1, ALDH1A3, ALDH2, ALDH3A1, ALDH3A2, ALDH3B1, ALG1L8P, ALK, ALOX12B, ALOX5AP, ALOXE3, ALPK2, ALX1, ALX4, AMBP, AMFR, AMIGO2, AMOTL2, ANG, ANGPTL4, ANKEF1, ANKRD1, ANKRD18A, ANKRD18B,
ANKRD2, ANKRD20A10P, ANKRD20A5P, ANKRD29, ANKRD30A, ANKRD33B, ANO5, ANOS2P, ANTKMT, ANTXR1, ANTXRL, ANXA1, ANXA10, ANXA13, ANXA2, ANXA2P2, ANXA2P3, ANXA3, ANXA4, ANXA8, ANXA8L1, AP1S3, AP4S1, APBA2, APBB1,
APBB1IP, APH1B, APLP1, APOH, AQR, AREG, ARHGAP12, ARHGAP26, ARHGEF10, ARHGEF28, ARL14, ARL2BPP4, ARL4C, ARL4D, ARL6IP1P2, ARMCX7P, ARMS2, ARNT2, ARPIN, ARRDC2, ARSD, ARSI, ARSJ, ARSL, ARSLP1,
ART1, ARX, ASAP1, ASB4, ASB9, ASCL5, ASIC2, ASIC3, ASIC5, ASPH, ATG16L1, ATOH7, ATOH8, ATP10A, ATP1B1, ATP2A2, ATP2B1, ATP5PBP5, ATP6V1B1, ATP6V1E2, ATP6V1G1P2, ATP8A2P1, ATP8B4, ATP8B5P, AVEN,
AVL9, AVPI1, AXL, B3GNT3, B3GNT6, B4GALNT1, B4GALT1, B4GALT4, B4GALT5, B9D1, B9D2, BAAT, BAIAP2L1, BAIAP2L2, BANK1, BARX1, BASP1, BATF3, BCHE, BCL11B, BCL2A1, BCL3, BCL9L, BCO1, BDKRB1,
BDKRB2, BDNF, BEAN1, BFSP1, BHLHA9, BICC1, BIRC3, BIRC7, BLID, BLVRB, BLZF2P, BMERB1, BMP1, BMP4, BMP5, BMP6, BMP8B, BMPER, BMPR1B, BMS1P22, BNC2, BOC, BOD1P1, BOLA1, BOLA2B,
BPIFA1, BRINP1, BRSK2, BSCL2, BST1, BTBD10P1, BTBD16, BTC, BTG4, BZW1P1, C11orf16, C12orf57, C1orf116, C1QL1, C1QL3, C1QL4, C1QTNF1, C1QTNF8, C1R, C1RL, C1S, C2CD4B, C3, C4BPA, C5,
CA12, CA15P1, CA8, CA9, CABYR, CACNA1D, CACNA1G, CACNA1H, CACNA2D1, CACNG4, CACNG6, CACNG7, CACNG8, CADM1, CALB2, CALD1, CALY, CAMK1D, CAMKK1, CAPN2, CAPNS1, CARD6, CAST, CASTOR1, CAV1,
CAV2, CAVIN1, CAVIN2, CBLN2, CBR1, CBR3, CCBE1, CCDC144A, CCDC150P1, CCDC184, CCDC33, CCDC68, CCDC80, CCDC85A, CCDC92, CCK, CCL2, CCL26, CCN2, CCN4, CCN5, CCNB3, CCND1, CCND3, CCNJL,
CCPG1, CCR7, CCT7P1, CCT7P2, CD109, CD14, CD151, CD24, CD274, CD38, CD44, CD70, CD99L2, CDA, CDC20P1, CDC25B, CDC37P1, CDC42EP3, CDC42EP4, CDC42SE2, CDH17, CDH19, CDH2, CDH23, CDH4,
CDH6, CDK5R2, CDKL2, CDKL5, CDR1, CDR2L, CDS2, CEACAM16, CEACAM19, CEACAM3, CEACAM5, CEACAM6, CEACAM7, CEBPA, CEBPB, CEBPD, CELSR1, CEMIP2, CEND1, CENPB, CEP112, CEP55, CEP89, CES1, CES5AP1,
CFAP46, CFD, CFH, CFHR1, CFHR2, CFHR3, CFL1P3, CFLAR, CGAS, CGB1, CGB5, CGB7, CGB8, CHGA, CHGB, CHIC1, CHL1, CHMP1B2P, CHMP2B, CHRDL2, CHRFAM7A, CHRNA5, CHRNB2, CHST11, CHST3,
CHST7, CIB1, CIB2, CIB4, CIDEC, CIMAP1B, CITED4, CLCF1, CLCN4, CLDN1, CLDN2, CLDN23, CLDND2, CLEC19A, CLIP1, CLIP4, CLMN, CLU, CLVS1, CMIP, CMTM3, CMTM7, CMTM8, CNFN, CNKSR2,
CNN3, CNNM1, CNNM2, CNTLN, CNTN1, CNTNAP3, CNTNAP3B, CNTNAP3P2, CNTNAP3P5, COCH, COL11A1, COL12A1, COL18A1, COL20A1, COL22A1, COL27A1, COL4A1, COL4A2, COL4A3, COL4A4, COL4A6, COL5A1, COL5A2, COL7A1, COMMD4,
COMTD1, COP1P1, COPZ2, COQ8B, CORO6, COX5BP2, CP, CPEB2, CPLX2, CPM, CPNE4, CPNE7, CPNE8, CPS1, CPSF1P1, CRH, CRIM1, CRIP1, CRIP2, CRK, CRLF2, CRLS1, CROCCP4, CRTAC1, CRTAP,
CRYM, CRYZ, CSF1, CSF2, CSF2RA, CSGALNACT1, CSKMT, CSRP1, CST1, CST2, CT62, CTBP2, CTBP2P4, CTBP2P6, CTC1, CTSF, CTSL, CTSLP6, CTSS, CUEDC1, CUX1, CXCL1, CXCL2, CXCL3, CXCL5,
CXCL8, CXXC4, CYBA, CYBRD1, CYP1B1, CYP1D1P, CYP24A1, CYP26A1, CYP26B1, CYP2AC1P, CYP2S1, CYP2T3P, CYP4F10P, CYP4F11, CYP4F12, CYP4F3, CYP7B1, CYS1, DACT2, DAPK1, DAW1, DCAF12L2, DCBLD1, DCBLD2, DCDC1,
DCDC2, DCLK2, DDB2, DDC, DDI1, DDIT4, DDIT4L, DDX3Y, DDX60L, DEDD2, DEFB1, DENND10, DENND10P1, DENND3, DENND5B, DGCR5, DGKD, DGKG, DHRS3, DHRS9, DHRSX, DHX15, DIO2, DIP2C, DIS3L,
DKK1, DKK3, DLL3, DMAC2, DMRTA1, DMTN, DNAAF11, DNAAF19, DNAAF4, DNAH10, DNAH5, DNAJB3P, DNAJC12, DNAJC22, DND1P1, DNM1, DNMBP, DOCK10, DOCK5, DOK4, DPPA2P3, DPRXP4, DPY19L1, DPY19L1P2, DPY19L2P1,
DPYSL2, DPYSL3, DPYSL4, DRD1, DSCAML1, DSTN, DTX2, DUSP1, DUSP23, DUSP3, DUSP4, DUSP5, DUSP6, DUX4L28, DUX4L9, DYRK1B, DZIP1, EBF1, EBI3, ECT2, EDA2R, EDAR, EDARADD, EDN1, EDN2,
EDN3, EEF1DP5, EEPD1, EFHD2, EFNA5, EFR3B, EGFR, EGLN1, EGLN2, EHBP1, EHD2, EHD3, EHF, EID2, EID2B, EID3, EIF1AY, EIF3FP1, EIF3K, EIF4A1, EIF5P2, ELANE, ELF3, ELFN2, ELK3,
ELOBP4, ELOVL2, EMC10, EML1, EMP3, ENDOV, ENO1P3, ENO3, ENO4, ENTPD6, ENTREP2, EOMES, EPAS1, EPB41L1, EPDR1, EPHA2, EPHA5, EPHB2, EPHX1, EPN2, EPS8, EPS8L2, ERCC1, EREG, ERICH5,
ERICH6, ERLN, ERRFI1, ETS1, EVA1C, EVC, EVC2, EVPL, EYA2, EYA4, F13B, F2, F2RL1, F2RL2, F8A1, FAABTP, FAAP24, FADD, FADS1, FADS2, FADS2B, FAM107B, FAM124A, FAM131C, FAM133A,
FAM133CP, FAM149A, FAM167A, FAM171B, FAM177A1, FAM187A, FAM201B, FAM20C, FAM43B, FAM74A4, FAM81A, FAM86KP, FAS, FAT1, FAT3, FBN2, FBXL17, FBXL21P, FBXL7, FBXO17, FBXO21, FBXO43, FBXO47, FBXW10, FBXW10B,
FCGBP, FDPSP7, FERMT1, FERMT2, FEZ2, FGA, FGB, FGD6, FGF2, FGFBP1, FGFR1, FGFR4, FGG, FGL1, FHOD3, FIBCD1, FIGNL2, FILIP1, FIZ1, FJX1, FKBP4P6, FKBP9, FLG, FLNB, FLRT3,
FMN2, FMNL1, FMNL2, FNTB, FOS, FOSL1, FOSL2, FOXA2, FOXD1, FOXD3, FOXE1, FOXF2, FOXL2, FOXO1B, FOXQ1, FOXS1, FRMD3, FSBP, FSCN1, FSTL3, FSTL4, FTCDNL1, FTH1, FTH1P26, FTL,
FTLP1, FTLP15, FTLP2, FTLP8, FXYD2, FXYD6-FXYD2, FYB1, FYTTD1P1, FZD2, FZD3, FZD8, G6PC3, G6PD, GABRA5, GABRB3, GABRE, GADD45B, GAL3ST1, GALC, GALNT10, GALNT13, GALNT14, GALNT18, GALNT4, GALNT9,
GAREM2, GATA4, GATM, GBP7, GBX2, GCLC, GCLM, GCNT2, GCNT2P1, GCNT3, GCNT4, GCOM1, GCSHP2, GDPGP1, GEM, GFPT2, GFRA1, GFRA2, GGT1, GGT2P, GGT3P, GGT4P, GGT8P, GGTLC1, GGTLC4P,
GHSR, GINS1, GINS4, GIP, GJA1, GJA6P, GJC1, GKN2, GLA, GLDC, GLI1, GLI2, GLIPR1, GLIPR1L1, GLIS2, GLIS3, GLP2R, GLRX, GLS, GLUD2, GMFB, GNAI1, GNB5, GNG11, GNG12,
GOLGA7B, GOLGA8H, GOLGA8O, GOLGA8S, GOLGA8T, GOLM1, GPAT3, GPC1, GPC6, GPCPD1, GPI, GPR20, GPR27, GPR39, GPRC5A, GPRC5B, GPRC5C, GPRIN2, GPRIN3, GPX2, GPX8, GRAMD1A, GRAMD1B, GRAPL, GRB14,
GREM1, GREM2, GRIN2B, GRIN2D, GRIN3B, GRIP1, GRIP2, GSAP, GSDMD, GSDME, GSPT2, GSR, GSTP1, GUCA2B, GUCY1A2, GUCY1B2, GUCY2EP, GULP1, GYS2, H1-3, H2AC14, H2AC19, H2AC21, H2AC3P, H2AC4,
H2AJ, H2BC10, H2BC14, H2BC27P, H2BC3, H2BC6, H3C11, H3C12, H3C13, H3C3, H4C1, H4C12, H4C13, H4C16, HABP2, HACD1, HAO1, HAP1, HAPLN3, HAS1, HAS2, HAS3, HAVCR1, HBQ1, HCFC1R1,
HCN2, HDAC1P1, HDGFP1, HDX, HECW1, HERC2P4, HES7, HEXA, HEXIM1, HEYL, HGD, HGSNAT, HHIPL2, HIF1A, HIGD1B, HIP1, HIPK4, HJURP, HKDC1, HLA-DMB, HMGB1P21, HMGB3, HMGCLL1, HMOX1, HNF1A,
HNF1B, HNF4A, HNF4G, HNRNPA1P33, HNRNPA3P7, HORMAD1, HOXA1, HOXA13, HOXA2, HOXA3, HOXB5, HOXB7, HOXB8, HOXC13, HOXC8, HOXD8, HPGD, HR, HRNR, HS3ST1, HS3ST6, HSD17B12, HSD17B14, HSPA12A, HSPA12B,
HSPA1A, HSPA2, HSPB1, HSPB8, HSPBP1, HTATIP2, HTATSF1P2, HTR1D, HTRA1, HYLS1, IAH1, ID1, ID2, ID3, IDO1, IDS, IER3, IER5, IER5L, IFFO2, IFIT6P, IFNA1, IFNA13, IFNA22P, IFNA8,
IFNB1, IFNE, IFNL1, IFNL2, IFNL3, IFNL4, IFNWP19, IFNWP2, IFT27, IFT43, IFT81, IGDCC4, IGF1R, IGF2BP1, IGFBP1, IGFBP3, IGFBP4, IGFBP6, IGFBP7, IGFBPL1, IGFL1, IGFL1P1, IGFL3, IGKV1OR2-108, IGLJCOR18,
IGSF11, IGSF3, IKBIP, IL11, IL13, IL15, IL18, IL1R1, IL1R2, IL22RA1, IL31RA, IL6STP1, IMPDH1P10, INA, INAVA, INF2, INHBB, INPP4B, INSL4, INSYN2A, IPMKP1, IQCJ-SCHIP1, IQSEC2, IRAK2, IRF1,
IRF2BPL, IRF5, IRS1, IRS2, IRX2, ISG20, ISLR, ITGA2, ITGA3, ITGAE, ITGAM, ITGAV, ITGAX, ITGB1, ITGB4, ITGB5, ITGB6, ITLN2, ITPRIPL2, JADE1, JADE2, JAG1, JAK1, JAKMIP3, JCAD,
JKAMP, JOSD2, JUNB, KAAG1, KANK3, KATNBL1, KBTBD11, KCNF1, KCNH1, KCNH3, KCNJ16, KCNJ2, KCNJ6, KCNK3, KCNMA1, KCNN4, KCNQ3, KCTD1, KCTD15, KCTD9P1, KCTD9P3, KDM5D, KIAA0319, KIAA0408, KIAA0930,
KIAA1549L, KIF12, KIF3C, KIFC3, KIRREL1, KIRREL2, KIRREL3, KLF10, KLF13, KLF17P2, KLF2, KLF5, KLF7, KLHDC7A, KLHDC8A, KLHL25, KLHL4, KLHL5, KLHL9, KLRC2, KNDC1, KPNA7, KRT16P2, KRT18, KRT18P1,
KRT18P10, KRT18P11, KRT18P13, KRT18P14, KRT18P16, KRT18P18, KRT18P19, KRT18P2, KRT18P20, KRT18P21, KRT18P22, KRT18P23, KRT18P24, KRT18P25, KRT18P26, KRT18P27, KRT18P28, KRT18P29, KRT18P3, KRT18P32, KRT18P35, KRT18P36, KRT18P38, KRT18P40, KRT18P41,
KRT18P42, KRT18P43, KRT18P45, KRT18P46, KRT18P47, KRT18P49, KRT18P51, KRT18P60, KRT18P64, KRT18P65, KRT18P67, KRT18P7, KRT18P8, KRT18P9, KRT222, KRT27, KRT28, KRT3, KRT4, KRT7, KRT8, KRT80, KRT81, KRT82, KRT83,
KRT84, KRT85, KRT86, KRT87P, KRT8P10, KRT8P13, KRT8P15, KRT8P17, KRT8P19, KRT8P2, KRT8P20, KRT8P21, KRT8P22, KRT8P23, KRT8P24, KRT8P28, KRT8P3, KRT8P31, KRT8P32, KRT8P35, KRT8P37, KRT8P4, KRT8P43, KRT8P44, KRT8P45,
KRT8P49, KRT8P7, KRT8P9, KRTAP4-1, KRTAP9-12P, KYNU, KYNUP2, KYNUP3, L3HYPDH, LACTB, LACTB2, LAG3, LAMA3, LAMA5, LAMB1, LAMB3, LAMB4, LAMC2, LARP6, LASP1, LBH, LBP, LCE3D, LCE3E, LCLAT1,
LCN2, LDHAL6B, LDHB, LDOC1, LENG9, LGI3, LGR4, LGR6, LGSN, LHFPL2, LHX1, LHX2, LHX8, LHX9, LIF, LIMCH1, LIMD1, LIPE, LIPH, LITAF, LKAAEAR1, LMCD1, LMF1, LMNA, LMO3,
LONRF2, LONRF2P1, LOXL2, LPAR1, LPAR4, LPGAT1, LPP, LRP3, LRP4, LRP6, LRP8, LRRC23, LRRC49, LRRIQ1, LRRK2, LRRN2, LTBR, LURAP1L, LXN, LYNX1, LYPD1, LYSMD2, MACIR, MACROH2A2, MAFG,
MAFK, MAGED4, MALL, MAML3, MAMLD1, MAP10, MAP1B, MAP1LC3A, MAP2, MAP2K6, MAP3K14, MAP3K15, MAP3K8, MAP3K9, MAP6, MAP7, MAP7D2, MAP9, MARCHF4, MARCKSL1P1, MATN2, MATN3, MAVS, MB21D2, MBP,
MC4R, MCTP1, MCU, MDFIC, MDGA1, MDP1, ME1, ME3, MED11, MED29, MEGF9, MEIOC, MEIS3, MEIS3P1, MEIS3P2, MELTF, MEMO1, MESP1, MEST, MET, METRN, METTL16, METTL21A, METTL27, MFAP3L,
MFGE8, MFSD2A, MGAM, MGAT5B, MGLL, MGST1, MGST3, MICAL2, MICD, MICU3, MID1, MID2, MIR1915HG, MISP, MITF, MKKS, MKRN9P, MLF2, MLKL, MLLT11, MLLT3, MLNR, MLPH, MMP24, MMP28,
MMP7, MN1, MORC4, MPP3, MPRIP, MRC2, MRM1, MROH2A, MROH3P, MRPL23, MRPL53, MSC, MSL3B, MSN, MSRB3, MST1R, MSX2, MT1A, MT1DP, MTARC2, MTCL1, MTCL3, MTHFS, MTLN, MTMR11,
MTND1P14, MTND1P6, MTND2P32, MTND3P2, MTND4P22, MTND4P26, MTND5P11, MTND5P19, MTND5P24, MTND5P8, MTND6P24, MTNR1A, MTUS1, MUC12, MUC13, MUC2, MUC22, MUC5AC, MUC5B, MUCL3, MVP, MYADM, MYEF2, MYEOV, MYLK,
MYO10, MYO15B, MYO1B, MYO1C, MYO1E, MYO5A, MYO5C, MYO9A, MYOCD, MYOF, MYOM2, MYOM3, MYRF, NAA38, NAAA, NACC2, NALCN, NALF2, NAMPT, NANOGP6, NAP1L1P2, NAP1L2, NAPSA, NARS1P2, NAV3,
NBEA, NBEAP3, NCALD, NCEH1, NCF2, NCKAP5, NCOA7, NDRG4, NDUFAF4P2, NDUFAF5, NDUFB4P1, NDUFB4P11, NDUFB4P2, NEBL, NECAB2, NECAP1P2, NECTIN3, NEDD4, NEDD9, NEFL, NEIL3, NEK11, NEK4P2, NEK9, NEO1,
NETO2, NFIB, NFKB2, NFKBIA, NFKBIB, NGEF, NGF, NHERF4, NHLRC1, NHS, NINL, NIPA1, NIPA2, NIPAL4, NIT2, NKAIN3, NKAIN4, NKX2-5, NKX2-8, NKX3-1, NLGN4Y, NLN, NLRP2, NLRP2B, NME4,
NME8, NNMT, NOL3, NOP56, NOTCH3, NOVA1, NPAS2, NPBWR1, NPHS1, NPIPB7, NPIPB9, NPM1P14, NPR3, NPTN, NPTX1, NPY2R, NPY4R, NPY4R2, NPY5R, NQO1, NR0B1, NR1H2, NR2E3, NR3C1, NR4A1,
NR4A2, NR4A3, NR5A2, NRCAM, NRG1, NRG2, NRIP1, NRP1, NT5C, NT5E, NT5M, NTF6A, NTRK3, NTS, NUAK1, NUAK2, NUDT11, NUDT18, NUMBL, NUTM2E, NXPE3, OAS1, OAS3, OCIAD2, OLFM2,
OLFML2A, OLFML3, OPN3, OR11H12, OR11H13P, OR11K1P, OR11N1P, OR13H1, OR13K1P, OR1AA1P, OR1H1P, OR1J1, OR1J2, OR1J4, OR4N2, OR51E1, OR52B3P, OR52B4, OR52I1, OR5AW1P, OR7E13P, OR7E14P, OR7E2P, OR7E7P, OSGIN1,
OSGIN2, OSMR, OSR1, OVOL3, P2RY2, P2RY6, P3H2, P3H4, P4HA3, P4HTM, PA2G4P4, PABPC1L2A, PADI1, PADI2, PADI3, PAK4, PALLD, PAPPA, PAPSS2, PAQR5, PAQR9, PARD3, PARM1, PARP14, PAWR,
PAWRP1, PAX2, PAX7, PBX1, PCDH9, PCDHA1, PCDHA11, PCDHA12, PCDHA13, PCDHA2, PCDHA3, PCDHA5, PCDHA8, PCDHAC1, PCDHAC2, PCDHB17P, PCDHB5, PCDHB6, PCDHGA2, PCDHGA7, PCED1B, PCNA, PCNX2, PCOLCE2, PCSK1N,
PDE10A, PDE1C, PDE3A, PDE4B, PDE4D, PDE7B, PDE8A, PDGFA, PDGFD, PDGFRL, PDK4, PDLIM5, PDXK, PDZD4, PDZD8, PDZK1IP1, PEG10, PEPD, PERP, PF4, PFAS, PFKFB3, PFKP, PFN1, PFN2,
PFN4, PGAP4, PGBD4, PGD, PGDP1, PGM2L1, PHB1P4, PHB1P5, PHEX, PHF21B, PHKA1, PHLDA1, PHLDA3, PHLDB2, PIGO, PIP, PKD1L2, PKD2, PKDCC, PKM, PKP3, PLA1A, PLA2G4A, PLA2R1, PLAAT3,
PLAU, PLAUR, PLCB4, PLCD3, PLCE1, PLCH1, PLCXD1, PLCXD2, PLCXD3, PLD3, PLD4, PLD5, PLEC, PLEK2, PLEKHA6, PLEKHA7, PLEKHG2, PLEKHG3, PLK2, PLOD2, PLPP1, PLPP2, PLPP3, PLPPR3, PLS3,
PLSCR1, PLSCR4, PMEPA1, PMP22, PMS2P2, PNMA2, PNMA6A, POF1B, POGLUT2P1, POLD4, POLR1G, POLR2I, POLR2L, POM121L9P, PON1, PON2, PON3, POP4, POPDC3, POU1F1, POU2AF3, PPARG, PPBP, PPBPP2, PPEF1,
PPFIBP2, PPIL6, PPM1N, PPP1R14A, PPP1R3C, PPP1R9A, PPP2R2C, PRAME, PRDM1, PRDM13, PRDX3P4, PRG4, PRICKLE2, PRKCA, PRKCE, PRKCG, PRKCQ, PRKY, PRLH, PRMT1, PRNP, PROCR, PRODH2, PRR32, PRR5L,
PRSS23, PRSS3, PRSS3P4, PRTFDC1, PRTG, PRYP3, PSD3, PSENEN, PSMC4, PSORS1C1, PSORS1C2, PTENP1, PTGER2, PTGES, PTGES3P3, PTGR1, PTGS2, PTHLH, PTP4A1P1, PTPN13, PTPN20, PTPN20CP, PTPN3, PTPN6, PTPN9,
PTPRD, PTPRJ, PTPRM, PVR, PXDNL, PYGB, PYGO1, PYY2, QPCT, RAB10, RAB15, RAB27B, RAB2A, RAB34, RAB4B-EGLN2, RABAC1, RAC1P7, RAD50, RAET1E, RAET1G, RAI14, RARB, RARRES1, RARRES2P11, RARRES2P2,
RARRES2P4, RASAL2, RASD2, RASEF, RASGEF1A, RASSF10, RASSF2, RASSF6, RASSF7, RASSF9, RBFOX3, RBKS, RBM17P1, RBM17P2, RBM17P3, RBM20, RBM23, RBM24, RBM47, RBMS1, RBMS2, RBPJP6, RBPMS, RCN1, REEP4,
RELB, RFFL, RFK, RFPL2, RGS11, RGS17, RGS2, RGS20, RGS22, RHBDF1P1, RHBDF2, RHBDL3, RHCG, RHOF, RHOU, RHPN2, RIBC2, RIC3, RIN1, RIN2, RIN3, RIPK4, RIPPLY1, RNASE4, RND1,
RND3, RNF13, RNF135, RNF145, RNF152P1, RNF207, RNF213, RNF215, RNF225, RNF2P1, RNLS, ROBO1, ROPN1L, ROR1, ROS1, RPH3AL, RPL12P14, RPL12P20, RPL21P12, RPL23AP8, RPL31P47, RPL36AP15, RPL36P16, RPL6P7, RPP25,
RPS16, RPS19, RPS19P1, RPS20P22, RPS27L, RPS27P27, RPS4Y1, RPS6KA6, RPS9, RPSAP24, RPSAP48, RPSAP70, RRAD, RRAS, RS1, RSPH14, RSPO3, RTL1, RTL5, RTN4, RTN4RL2, RUNX3, RUSC2, RXYLT1, S100A10,
S100A16, S100A3, S100A4, S100A5, S100A6, S1PR3, S1PR5, SAMD11, SAMD15, SAMM50P1, SAT1, SBK2, SBK3, SCARA3, SCARA5, SCEL, SCG5, SCHIP1, SCN1B, SCN9A, SCO1, SDAD1P2, SDC1, SDC4P, SDSL,
SEC14L2, SEC14L4, SEC16B, SEMA3A, SEMA3C, SEMA3E, SEMA4B, SEMA4F, SERPINB11, SERPINB4, SERPINB7, SERPINB8, SERPINB9, SERPINE1, SERPINE2, SERTAD1, SERTAD3, SETD7, SF3A3P2, SFMBT2, SFN, SFRP1, SFRP4, SFRP5, SFTPA1,
SFTPC, SFTPD, SGCD, SGCE, SGCZ, SGK2, SH2D4A, SH2D5, SH2D7, SH3KBP1, SH3PXD2B, SH3RF2, SHANK2, SHC1, SHH, SHISA4, SIAE, SIDT1, SIGIRR, SIM2, SINHCAFP3, SIPA1L2, SIPA1L3, SIRPA, SIX5,
SKIDA1, SKIL, SLC10A4, SLC12A2, SLC16A2, SLC16A4, SLC16A5, SLC17A1, SLC17A3, SLC19A3, SLC22A17, SLC22A3, SLC23A1, SLC24A5, SLC25A45, SLC26A2, SLC26A9, SLC27A2, SLC33A2, SLC35B4, SLC35E4, SLC35F3, SLC35F6, SLC35G2, SLC3A1,
SLC3A2, SLC41A2, SLC45A1, SLC45A4, SLC46A3, SLC47A1, SLC47A1P1, SLC48A1, SLC4A2, SLC4A7, SLC51B, SLC5A11, SLC66A1LP, SLC66A3, SLC67A1, SLC67A1-AS, SLC6A15, SLC6A17, SLC6A6, SLC7A11, SLC7A5, SLC7A7, SLC9A2, SLCO1B1, SLCO1B3,
SLCO1B7, SLCO1C1, SLCO3A1, SLFN11, SLFN13, SLFNL1, SLIT3, SLITRK5, SLITRK6, SLN, SLPI, SMAD3, SMAD6, SMAD7, SMARCA1, SMKR1, SMO, SMOC1, SMOX, SNAP25, SNAPC5, SNPH, SNRPCP1, SNRPN, SNURF,
SNX17, SNX18P12, SNX18P13, SNX18P26, SNX18P7, SNX18P9, SNX27, SNX5, SOCS3, SOCS5, SOCS6, SORCS2, SOX17, SOX2, SOX21, SP9, SPACA6, SPAG1, SPANXB1, SPANXC, SPATA12, SPATA18, SPATA20, SPATA32, SPATS2,
SPCS2P3, SPDEF, SPECC1, SPEF1, SPINT2, SPP1, SPPL2A, SPR, SPSB1, SPSB2, SPTBN1, SPTBN4, SPX, SQOR, SQSTM1, SRC, SREBF1, SRGAP1, SRGN, SRP68P1, SRPX2, SRRM3, SRXN1, SSH1, ST20,
ST3GAL5, ST6GAL2, ST8SIA4, STAC, STAMBPL1, STAT1, STAT4, STAT6, STC1, STEAP1, STEAP2, STK31, STK32A, STK32B, STK32C, STOX2, STRA6, STX1A, STX1B, SUCNR1, SULT2B1, SUMO2P17, SUPT16HP1, SUSD2, SYCE1L,
SYCP2L, SYNC, SYNDIG1, SYNE1, SYNGR4, SYNM, SYNPO, SYNPO2, SYT1, SYT12, SYT13, SYT17, SYT6, TACC2, TACR1, TAFA1, TAFA5, TALDO1, TANC2, TAS2R2, TAX1BP3, TBC1D3P1, TBC1D3P2, TBC1D8, TBCB,
TBX18, TBX20, TBX3, TBXAS1, TCEAL1, TCF21, TCHH, TCIM, TCIRG1, TCN2, TCP11L1, TDO2, TDRP, TEAD1, TEDC1, TENM3, TESC, TFAP2A, TFAP2C, TFCP2L1, TFPI2, TGFA, TGFB1I1, TGFB2, TGFBI,
TGFBR2, TGIF1, TGM2, THADA, THAP10, THBD, THSD1, THSD4, THSD7A, THUMPD1P1, TIGD5, TIMD4, TIMM50, TIMP2, TIMP4, TINAG, TJP1, TK2, TLCD1, TLCD4, TLE1, TLR1, TLR6, TM2D2, TM4SF1,
TM4SF18, TM4SF20, TM4SF4, TMC5, TMEM106B, TMEM107, TMEM120B, TMEM121, TMEM132A, TMEM147, TMEM151A, TMEM156, TMEM161BP1, TMEM17, TMEM171, TMEM184A, TMEM185B, TMEM190, TMEM215, TMEM238, TMEM265, TMEM47, TMEM51, TMEM92, TMEM95,
TMOD3, TMSB4X, TMSB4XP4, TMSB4Y, TMT1B, TNFAIP2, TNFAIP6, TNFRSF10A, TNFRSF10B, TNFRSF10D, TNFRSF11A, TNFRSF12A, TNFRSF1A, TNFSF12, TNFSF15, TNFSF9, TNNT1, TNS3, TNS4, TOMM20P3, TOR4A, TP53I11, TP53I13, TP53I3, TP53TG3,
TP53TG3B, TP53TG3D, TP63, TPBG, TPI1P3, TPM1, TPM2, TPPP3, TPSG1, TPTE2P1, TRADD, TRAF1, TRAM1, TRBV20OR9-2, TREM1, TREML3P, TRERF1, TRIB1, TRIM16, TRIM16L, TRIM31, TRIM34, TRIM47, TRIM6, TRIM6-TRIM34,
TRIM67, TRIM7, TRIM80P, TRIM9, TRIML2, TRL-AAG2-3, TRMT112P6, TRPA1, TRPC1, TRPC6, TRPC7, TRPM6, TSEN34, TSHZ3, TSKU, TSPAN14, TSPAN15, TSPAN3, TSPAN4, TSPYL5, TTC7A, TTC9, TTLL13, TTLL6, TUB,
TUBA4A, TUBB3, TUBB4AP1, TUBBP8, TUBGCP5, TUSC1, TUSC3, TVP23B, TWIST1, TWIST2, TXLNGY, TXN, TXNDC15, TXNDC17, TXNRD1, TYSND1, UACA, UBASH3B, UBE2Q2P16, UBE2Z, UBQLN4P1, UCHL1, UCK2, UCN2, UCP3,
UEVLD, UGDH, UGT1A1, UGT1A2P, UGT1A3, UGT1A4, UGT1A5, UGT1A6, UGT1A7, UGT1A9, ULK2, ULK4P1, ULK4P3, UNC13A, UNC5C, UNC5D, UNC93B1, UNC93B2, UNC93B5, UNKL, UPK1B, UPK3B, UPP1, UQCC3, UQCRFS1,
URI1, USH1C, USP3, USP32P1, USP40, USP43, USP8, USP9Y, USP9YP4, UTY, VAMP1, VAX1, VAX2, VCAN, VCL, VEGFC, VEGFD, VEZT, VGLL3, VIM, VLDLR, VMP1, VN1R67P, VPS37D, VPS53,
VRK3, VSIG1, VSIG10L, VSIR, VSTM2L, VSX1, VTN, WBP1, WDR17, WDR54, WDR72, WIPF2, WNT3, WNT7B, WRAP53, WT1, WTIP, WWC1, WWC3, WWP1P1, WWTR1, XAGE1A, XAGE1B, XDH, YAF2,
YBX1P7, ZBED2, ZBED5, ZBTB20, ZBTB25, ZBTB32, ZBTB38, ZBTB45, ZBTB45P1, ZBTB45P2, ZC3H12A, ZC3HAV1, ZC3HAV1L, ZDHHC1, ZFAND5, ZFAND6P1, ZFHX3, ZFP28, ZFP36L1, ZFY, ZIC5, ZMAT4, ZNF114, ZNF219, ZNF280A,
ZNF280D, ZNF281, ZNF287, ZNF302, ZNF461, ZNF462, ZNF469, ZNF488, ZNF502, ZNF507, ZNF526, ZNF532, ZNF546, ZNF574, ZNF575, ZNF71, ZNRF2P1, ZP3, ZSWIM6, ZXDA
